Allograft Rejection(Homo sapiens)
Homo sapiens, Harmonizome dataset WikiPathways Pathways 2014

Link: http://www.wikipathways.org/instance/WP2328_r84648
Set type: pathway

Genes (82):
ABCB1, AGTR1, BHMT2, C3, C4A, C5, CASP3, CASP7, CASP8, CASP9, CCL19, CCL21, CD28, CD40, CD40LG, CD80, CD86, COL5A1, CSNK2A2, CTLA4, CXCL11, CXCL12, CXCL13, CXCL8, CXCL9,
CXCR5, FAS, FASLG, FOXP3, GABPA, GDNF, GNLY, GZMB, HARS1, HLA-A, HLA-B, HLA-C, HLA-DMA, HLA-DMB, HLA-DOA, HLA-DOB, HLA-DPA1, HLA-DPB1, HLA-DQA1, HLA-DQA2, HLA-DQB1, HLA-DRA, HLA-DRB1, HLA-DRB3, HLA-DRB4,
HLA-DRB5, HLA-E, HLA-F, HLA-G, IFNG, IL10, IL12A, IL12B, IL13, IL17A, IL1A, IL1B, IL2, IL21, IL22, IL2RA, IL4, IL5, LOC100509457, LOC101060835, LRRK2, MICA, PDGFRA, PECR, PRF1,
PRKCZ, STAT1, TGFB1, TNF, TUBA1B, VEGFA, VIM
